alanine transaminase
Homo sapiens, Harmonizome dataset GAD Gene-Disease Associations

disease cluster belonging to disease group metabolic (Genetic Association Database)

Set type: disease
Association: gene-disease associations curated from genetic association studies
Measurement: genetic association by data aggregation from genome-wide association and other genetic association studies

Genes (10):
NTRK3, TTLL7, NUP37, BRAP, TTC21B, PNPLA3, IKZF2, CTNND2, HECTD4, SLC7A11
